# COLONIC CANCER CELL

Organism: Homo sapiens
Source: Enrichr library TISSUES Curated 2025
Set type: genes or proteins expressed in a tissue or cell type
Resource: https://tissues.jensenlab.org/Search

Genes (638):
IFT74, PYCR2, AHCY, KRT19, AK2, SNRPA1, SMIM44, CNN3, EEF1D, SLC39A10, FKBP2, ANXA2, DDX17, MAST2, ELAVL1, SETDB1, NECAP1, PATL1, AVEN, SRRT, NAPEPLD, MTMR14, DENND11, CDC42EP1, GNB3,
NANOS2, HSP90AB1, ATP5F1A, PDE5A, UBE2S, ZBTB10, HNRNPH1, FAM110B, ABCC3, SMARCD2, SRRM2, CENATAC, TXLNG, BCL2L1, CD44, HSPA5, ANXA13, CHD7, SIRT7, PRRC2A, JAK1, PLEC, TAGLN, KHDRBS1, RAP1B,
UPF3B, EPRS1, DYRK1B, RGS12, CALR, SBF1, UBAP2, CDC25C, RAN, DNAJC17, TOX4, RCOR3, CREBBP, DENND6A, LOC112694756, RBP1, ADGRE5, CLNS1A, EIF4H, PPP1CC, FUS, CCDC9, PRDX2, SSBP3, ESRP1,
ABCE1, NOP56, FOXH1, TATDN2, FBF1, PPME1, ACOD1, EIF3E, PTK7, ING5, SLTM, PDIA3, DSG2, SNF8, GADD45G, SLC25A5, HNRNPA0, NOLC1, DAZAP1, ZNF462, IQGAP1, FERMT1, PCF11, RPS18, MAP4,
GOSR1, CUL1, EWSR1, GTF2I, EEF1A1, CCAR2, FURIN, RAB19, PTPN23, HNRNPAB, MCRIP2, PYCR1, HNRNPA2B1, LCOR, SSR2, CDC20, CHEK2, FUBP1, FGFR3, HSPH1, RAB23, OTUD4, PKP3, EIF6, WARS1,
MRPL13, ENC1, IGF2BP2, RPS8, YWHAB, SEL1L3, MYO10, ALAS1, CNDP2, PRMT2, NUP107, TAF6, KIF1C, LMNB1, SRXN1, RPL9, TAF15, LRPPRC, HNRNPD, MTO1, CARS2, GATAD2A, PPM1G, PSMB6, RPRD2,
SND1, OSBPL10, RUVBL1, DCXR, EIF2S3, DEAF1, STARD10, MYH14, CSTF2, RASSF1, TCF20, AHNAK, API5, ASMTL, LARP4, ODAD2, ATXN2L, PRRC2B, TNRC6C, RUVBL2, IL37, KCNAB2, MINK1, G3BP1, CNOT4,
PTGES, RNASEL, RPS3, STUB1, UBE2K, MTCH1, PSMF1, GALNT10, SMG8, TP53I11, CMPK1, CFDP1, UMPS, RFX5, PGK1, DYNC1LI2, RNF43, POLD1, NCBP2, LARP1, INO80B, TCERG1, RTKN, PHC2, PARP1,
CTNNB1, TPR, UBE2V1, HNRNPK, ALDH9A1, NEBL, NSD2, ILF2, MACC1, PPP1R10, PPP1R13L, ATL2, HNRNPU, GPBP1, NOTCH3, AK8, DHX9, U2AF2, CDX2, RBM15, HNRNPUL2, SAFB2, STMN1, PYGB, ANXA3,
ORC4, DIDO1, SCAF8, NR4A1, PHF3, KRT18, RBM27, BCL2L2-PABPN1, PDCD6IP, ASS1, ARHGEF5, RBM3, AXL, CKB, RGS3, PLEKHH3, HELZ, RPRD1A, R3HDM1, PPP1CA, PSPC1, TGM2, ATP7A, BAD, GATA2,
SNRPN, TAGLN2, RAB21, POLR3D, IFT38, EPB41L1, FOXK1, MIS18BP1, TSEN54, SLC25A3, SLAIN2, PDGFRA, HLTF, DOCK7, MTDH, RAB22A, FSIP2, RPIA, KANK2, RBFOX2, GPA33, TDRD6, NEK4, VTI1B, ABCB5,
NONO, SDCCAG8, POLR2B, TPM3, RAMAC, ARID1A, NPM3, HSPA1A, SLC4A2, CDK5RAP3, XRN2, TSPAN8, BAG4, ARHGAP21, PPP6R3, CNBP, STAU1, WASL, MAPK15, SVIL, CNOT11, CDC42EP4, TOMM70, VIRMA, MGA,
AKAP8L, PUM1, REXO1, UBE2V2, NRGN, ZG16, TARDBP, BRAF, ENO1, RIN1, KRT7, PHB2, PRPF40A, QKI, USH1C, IRF2BP1, CTNNA1, HROB, EIF4G2, GTF2IRD1, TPI1, SH2B1, DDX42, ATAT1, NFU1,
CNOT12, DDX3X, UBOX5, RBM47, HNRNPA1, COPA, PAK4, POLR3B, RPS20, POLDIP3, DUSP18, HNRNPF, SF1, ARID1B, E2F5, WWOX, RPS29, NCOR2, NCOA2, NDUFB9, WSB2, SMU1, CAPRIN1, CEACAM1, CDH17,
B3GALT1, FAM120B, ATXN2, RPL29, CCT4, LGALS4, TAF4, KIF18A, FAM120A, KCTD5, RPL5, U2AF1L4, ZDHHC5, NRAS, GUCY2C, SLC35A3, LPAR2, GLS2, MAP2K4, TPD52L1, REXO2, SNRPA, RBM42, CHD1L, SMAD3,
NUFIP2, MBNL2, RRP9, VPS37B, YBX3, LASP1, SERBP1, NUDT21, DDOST, TNIP1, EID2, ETFB, UBAP2L, HSPA1B, MIDEAS, LGALS8, EPCAM, ATIC, SON, GTF3C2, GAPDH, RBM33, CASKIN1, RSL24D1, HSPA9,
ASPM, IRS2, SNX3, PABIR2, CBX2, ZNF579, KIT, ZNF511, RBM7, PABPC4, NPM1, HABP4, P4HB, CHORDC1, MRPL49, GPS2, DTX2, HNRNPH3, ADGRG1, CDX1, KHSRP, CXCL17, EDF1, RPL3, BPTF,
ZNF761, HNRNPA3, HAUS5, COL3A1, NIP7, ZYX, ZNF638, EI24, ZNF574, MCM7, FERMT2, RELB, CALM3, PARP4, COPZ1, KRT13, NCOA6, WDR33, RPS19, UBXN11, SLC11A2, MDM4, NCF2, EEF1A2, GADD45GIP1,
SLC25A13, ANXA7, FOXK2, CALM1, ISX, WDR13, KRT8, WDR77, TRA2B, PLEKHG3, SUZ12, H3-3B, REG4, RANBP2, MAP2K2, HCFC1, MED12, SAMM50, ALYREF, SUMO1, NOTUM, ALKBH5, RNGTT, PABPN1, BIRC6,
HNRNPDL, VTA1, QDPR, GOLGA2, G3BP2, SRRM1, HMOX2, CTSZ, CAP1, MSI2, BTN3A3, NCOA3, TAB2, CLIC5, DNAJC5, ATAD3A, PRPS1L1, AKT1S1, CUL3, E2F4, PDLIM7, CTBP2, RBM10, CFLAR, ENTR1,
SPINDOC, NEMF, THRAP3, HSPA4, PKM, HELZ2, PRPF8, DNAAF5, MRPL4, LRRC66, EPOP, SULT1A1, B3GALT5, BCL2L12, SMAD2, LARP4B, KMT2D, CALM2, ALDH1L1, CBX8, BCL2L2, PABPC1, PEX6, GADD45B, CCKBR,
TUBB, FTH1, ELF2, SAP130, TMC6, RPS15A, EIF3K, SART3, TFG, PLEKHM1, NUP133, IQCB1, HNRNPUL1, TRIM33, ADAR, DCAF10, CLCN3, AVL9, SAMD4B, PKP2, TET2, FOXM1, GSTP1, SRSF1, SPRED1,
CMSS1, EIF4G1, ZNF451, WBP11, RPS6, SRP14, FSD1, EREG, ELP3, UPF1, CLDN7, CIC, U2AF1, PRRC2C, CAMLG, NOXA1, CCT7, MDC1, CACYBP, NOL11, SNRPB, UBE2M, NKX6-1, TYMS, LAD1,
SYMPK, KLHL18, DCAF8, ITPA, ZNF326, CWC27, BCLAF1, DCP1A, SMARCE1, CYB5B, AKAP8, RXRB, TP53I3, KIF5B, YLPM1, RTEL1, CDC42BPB, OCLN, KIN, LITAF, HDAC5, GPRC5A, PDAP1, BTBD1, CASK,
HNRNPM, TRIP6, VPS13C, PEX19, SH3PXD2B, ZMIZ2, SFPQ, AHDC1, SF3B2, MED27, ZMYND11, BCAR3, SCAF11, YWHAG, KNOP1, PTOV1, TRIM47, SLC25A6, SAFB, ATP8B1, BYSL, TAF6L, CCDC9B, TNFRSF10A, HSPB1,
MPLKIP, RMC1, HNRNPH2, PTBP1, WIPF3, GADD45A, WDR74, ST3GAL4, AKAP13, HSPD1, PAIP1, TSHZ1, HSPA8
